# regulation of cell wall organization or biogenesis

Organism: Schizosaccharomyces pombe
Source: Gene Ontology annotations
Aspect: biological process
Evidence codes: EXP inferred from experiment; IBA biological aspect of ancestor; IMP mutant phenotype

Any process that modulates the frequency, rate or extent of cell wall organization or biogenesis.

Genes annotated directly (7):
- wsc1 (transmembrane receptor Wsc1): involved in, EXP PMID:29689193; IBA
- rga4 (Rho-type GTPase-activating protein Rga4): involved in, IMP PMID:20164182
- rga1 (Rho-type GTPase-activating protein Rga1): involved in, IMP PMID:11737264
- rgf2 (RhoGEF for Rho1 Rgf2): involved in, IBA
- rgf1 (RhoGEF family guanine nucleotide exchange factor Rgf1): involved in, EXP PMID:29689193; IBA
- rgf3 (RhoGEF for Rho1, Rgf3): involved in, IBA
- pmk1 (MAP kinase Pmk1): involved in, EXP PMID:29689193

Further genes annotated to more specific terms (11):
- rho5 (Rho family GTPase Rho5)
- rho1 (Rho family GTPase Rho1)
- pkd2 (plasma membrane TRP-like calcium ion channel Pkd2)
- pek1 (MAP kinase kinase Pek1)
- rga2 (putative Rho-type GTPase-activating protein Rga2)
- orb6 (serine/threonine protein kinase Orb6)
- rga5 (Rho-type GTPase-activating protein Rga5)
- pck2 (protein kinase C Pck2)
- rho2 (Rho family GTPase Rho2)
- klf1 (DNA-binding transcription factor, zf-fungal binuclear cluster type Klf1)
- pck1 (protein kinase C (PKC)-like Pck1)

Identifier: GO:1903338
Synonyms: regulation of cell wall organisation or biogenesis; regulation of cell wall organization or biogenesis at cellular level; regulation of cellular cell wall organisation or biogenesis; regulation of cellular cell wall organization or biogenesis
Parent terms: is a regulation of cellular process
Regulates: regulates cell wall organization or biogenesis
Child terms with annotated genes: regulation of fungal-type cell wall biogenesis (8); regulation of fungal-type cell wall organization (3); regulation of cell wall (1->3)-beta-D-glucan biosynthetic process (7); positive regulation of cell wall organization or biogenesis (2)
